SCYL2
Homo sapiens, Harmonizome dataset Pathway Commons Protein-Protein Interactions

SCY1-like 2 (S. cerevisiae).  (NCBI Entrez Gene Database, 55681)

Link: http://www.ncbi.nlm.nih.gov/gene/55681
Set type: interacting protein
Association: protein-protein associations from low-throughput or high-throughput protein-protein interaction data
Measurement: association by data aggregation

Genes (1024):
ANAPC2, PDE4D, KHDRBS1, PTBP3, STAT1, RAB1A, NONO, CCNB1, RXRB, UCHL5, RNF32-DT, EIF3H, EEF1A2, CNOT3, MYO15B, LRRC40, ORC2, DECR1, NUDT21, RPS8, TUBA3E, EFTUD2, PSMC1, APLP1, TBL1XR1,
RAB11FIP5, STK38L, NUP37, DIAPH1, PRMT5, CNOT12, ANXA7, IK, MYO6, TPR, PABPC3, SMARCE1, PSMD3, WAPL, ZNF326, RCOR1, MED12L, LUC7L2, PKM, STAG1, TRIP12, RPL35A, LRP11, ILF2, EEF2,
DHX30, SHROOM3, SOX2, DDX3X, DDX6, NCOR1, EIF4A3, CDC16, TIAL1, NUMA1, ARCN1, TUBA8, RPL36, KNL1, RPLP2, SPIN3, GLYR1, EPPK1, FHOD1, RPL13A, PPP1CA, RPL6, TRPV4, SRP72, CHD3,
KIFBP, DOCK2, LARP1, TAOK1, RPL36AL, RPL3, SMARCD1, TNPO1, PSMD2, YTHDC2, PNN, HSPA12A, POLE, YWHAB, MAP3K14, EHMT1, HNRNPA2B1, ERCC1, PLA1A, TUBB, NAP1L1, RPS2, RPL27A, PDLIM7, HTATSF1,
TAF15, VRK1, EIF5B, AQR, NR2F6, RPS4X, DDX21, PRPF6, PPP2R1A, TOP2A, H1-2, KIF21A, COPS3, CTTN, MORF4L2, WDR18, ARPC5, TTN, TUBB4B, FBL, RBM10, S100A9, DHRS2, DPF2, EP400,
RBMX, SFPQ, RFC5, SPTBN1, RPS26, SHOC2, EPB41L3, LARP4, MACF1, RBM28, ARFGEF2, CDK4, EXOSC6, PPM1B, BRD2, XPO5, RPS24, RPS3A, FUS, RIF1, SUGT1, CALM1, MDN1, MAGED2, DNAH3,
ARSB, YWHAH, ACTL6A, PLEC, CCT5, CUL1, PELO, HELLS, CALD1, DGKE, GNB3, LEO1, INTS6, CDK13, GOLGA2, TMOD3, DDX23, RPS17, ARFIP1, NCAPG, AURKA, PHKA2, VPS51, BUB1, POGZ,
ELP1, CENPF, MBD3, DDX17, SNRNP40, EEF1A1, SPIN1, CHD7, GTF2I, SRP68, AP1B1, RPS7, H1-10, BAZ1A, DOCK5, H3-3A, UMPS, PFKM, CCT8, SF3A2, SNRNP70, ESR1, TMPO, UBE2N, BLM,
COPB2, NSUN2, CLIC1, U2SURP, CLNS1A, RPS12, LRRC1, RBM17, PAXIP1, SUMO2, TUBA4A, RPLP1, VCP, SEC24C, RNF2, PTCH2, SRP19, KPNB1, SEC23A, DGKG, MYOCD, H4C6, TLN1, BUB1B, RPSA,
HNRNPAB, HNRNPH1, HSPA1B, MAPK1, CCT4, COPB1, SCAF8, CUL5, TUBA1A, MRE11, MAP2K4, API5, TFRC, WDR5, HNRNPK, BRD7, NOP58, PRPF3, PBRM1, H2AX, GSN, DDX5, EPB41L5, STAG2, MOB1A,
SNRPE, RUVBL1, SRSF1, RPL13, EIF4G3, POLR1C, TUBGCP4, AP3D1, UBC, CWC15, DYNC1LI2, U2AF2, ANLN, EIF2S2, RPL8, MRPS9, MTREX, GSDME, MED16, PUF60, SETX, COPG2, RPL35, TUBB2A, PRPF40A,
SUMO1, BCAS2, RPN2, TRIM28, CKAP5, RPL11, PRP4K, SNW1, POLR3E, SRSF2, RPL30, AP2M1, DPY30, SF3A1, RBBP7, UBA52, AFG2A, FBXO6, VASP, TUBGCP3, WRNIP1, EDC4, DNAJC13, EXOC1, NRG1,
KPNA2, PKN2, INA, PSMD13, CPNE3, ACTC1, COPG1, SND1, ACTB, TUBA3C, MIDEAS, PWP1, SNAPC4, ARHGAP17, AP3B2, TRUB1, DDX54, YY1, KTI12, MAP2K7, NCOR2, SMN2, CPSF7, CHD1L, LUC7L3,
ACTBL2, NDC80, HLTF, EWSR1, EIF2D, HSPD1, SUPV3L1, POLR1B, NR2C2, NUP107, DEPDC7, PSMC2, CAPZA1, HUWE1, PURA, DIDO1, KIF27, RPS3, SYNCRIP, ARF4, NSUN5, UBN1, SRSF3, APBB1IP, TLN2,
MTDH, CCT7, TUBB4A, NDUFS1, PARP1, PSMC6, CSTF3, CPSF3, PSMD11, GEMIN4, CHD4, RPL14, H2AC13, CAPN1, ROCK2, MYO1B, RPL5, NUDC, NCAPD2, DNM1, VPS36, RPS6KB2, MAGEE2, KCNAB1, USP24,
RANBP2, HIC2, GTPBP4, FERMT1, MKI67, RPL36A, H1-1, DDX27, CDKN2AIP, ARHGEF11, MAP2K2, SNRPD2, GATAD2A, TAF12, HNRNPA1, STAU1, HNRNPD, PARP4, HSPA8, DHX9, SFI1, RANGAP1, RFX1, C1QBP, CPSF1,
DHX8, SSUH2, PIK3C2A, RPS19, RPS15A, ELAVL1, UBAP2L, NIPBL, CDK1, IGF2BP2, CDC5L, SMARCC1, BRIX1, PSTPIP2, USP39, SRRM2, YBX1, CTNND1, SMC1A, MED12, BABAM1, PCF11, STXBP5, BZW2, DDX47,
SNRPD3, OLA1, CLINT1, DCD, THOC2, SNUPN, ARRB1, TRMT1L, U2AF1, RBBP4, MATR3, MED4, GTF3A, COPS6, RPL15, ARID1A, AFDN, RPN1, CKAP4, BSN, PCBP2, MAP7, FASN, RAD18, ACTG2,
ATR, ARHGEF2, HNRNPU, RPL18, SNRPA1, ARAP1, SRPK2, DNM2, CAMK2D, ACTR1A, HNRNPF, HSP90B1, VPS35, SART1, SF3A3, ARR3, ANXA11, GNA14, MCM3, LAS1L, LDLRAP1, TRIM21, THOC1, XRN2, EHD4,
STK24, LRRC47, RBM7, G3BP2, SDC3, RBBP5, RPS20, KTN1, PHGDH, ITPK1, PIK3R2, CPSF2, FLNA, CHUK, EXOC3, SRSF5, RANBP9, TUBGCP2, PPIA, DRG1, UPF1, ARHGEF6, DDX39A, HNRNPUL1, FEN1,
RNF17, RBM45, TARDBP, GNB2, SREK1, LRWD1, PLRG1, PRKAG1, RPL4, ZRANB2, SERBP1, H2BC17, UBE2S, KIF2C, GNB1, EIF4A1, PSMC5, RING1, COPA, ATAD3A, KMT2D, RPS6KA4, DHX15, USO1, TUBA1C,
PIK3R4, NKTR, RPL7, RAVER1, MLKL, RPL12, ORC3, PRCC, LYAR, ATP5F1A, FUBP1, ANAPC7, SEPTIN9, MVP, SRP54, YWHAE, PUM2, IPO7, RBM15, COPRS, POP1, PPM1A, DDX50, BRD8, EIF3I,
SNRPA, PARVB, HSPA6, PPP2R1B, KIF4A, RGS3, ELF2, THAP1, MSH6, HNRNPC, DNM1L, TRRAP, P4HB, CTPS1, ARHGEF12, HDAC2, MYH1, VPS33A, ZNF638, DDX46, RPS25, MTA3, PRPF19, SMC4, NBN,
FYTTD1, DOCK8, DDX39B, CSNK2A1, UBA5, METTL13, HBS1L, POLR1G, MYH14, DMD, NUCLEOLIN, SEC31B, CSE1L, MYH10, HSPA7, PSMC4, CDC73, TSG101, MPP2, NOP10, SPINDOC, KIF11, SENP3, ANAPC1, CNGA3,
SMARCAD1, ARRB2, SPEN, PICALM, SMARCA2, ETF1, ARHGAP21, ZFYVE9, TAF9, YWHAZ, PCBP1, TBL2, SCRIB, FTSJ3, SNX2, CHD8, SEPTIN7, EIF2AK4, RRP12, SRPK1, SRRM1, HSPA1L, INTS12, ERAL1, XPO6,
NAT10, GAPDH, NUP155, RPLP0, HNRNPH2, MLH1, RPL26, HNRNPA3, CPNE1, SUPT16H, TANC2, BCL7C, RPA1, RPS18, ILF3, YBX3, RAD50, TUFM, DBN1, ADNP, CDC27, TWF1, TAF5L, AP2B1, SLC25A5,
POLR1A, DDX41, UNC45A, PAK5, DEK, MAP3K1, CPNE8, EXOC7, RBM14, MARK2, CAPG, ACTR3, ARGLU1, SMARCA5, RFC2, DNAJA1, TCP1, TUBB1, G3BP1, NUP93, NFIC, ATM, NOP2, GTF3C5, RALY,
HACD3, FANCI, RPL10, NR2F2, PPP1R12A, ACTN1, BTAF1, SNRPD1, SMARCB1, RUVBL2, MYBBP1A, POLR1F, YEATS4, CSK, NACC1, HDLBP, FAF1, KCTD3, SF3B2, HSP90AA1, MYL6, ZBTB7C, TUBG1, MELK, ARPC5L,
HNRNPA1L2, VIM, OXSR1, LRP1B, AURKB, ANXA2, CDC23, CLTA, TOX4, SIN3A, LUZP2, UBB, PTBP1, INTS13, CAPRIN1, YTHDF2, INTS8, USP48, LMO7, HSP90AB1, UBL4A, TRIP13, YWHAG, BRI3BP, HIRA,
AFG2B, PPM1D, CSNK1A1L, RPL28, GNAS, HNRNPM, WDR36, NCAPH, SRSF11, ARHGEF1, KANSL1, DCTN2, HIP1R, GEMIN6, CDK3, IQGAP1, POLR1E, ZC3HC1, SNX12, MAP1B, PABPC4, AP2A2, MYL12B, AP3B1, SRSF7,
WDR33, TPM4, PABPN1, ARHGAP32, RPL23A, PABPC1, NELFB, SEH1L, DNAH2, EXOC4, KDM1A, SAG, HSPB1, UBE2Q1, EIF2S3, PFKP, ETV6, PUM1, RPL19, FIP1L1, MAD1L1, PELP1, CCT2, GTF3C3, NAA10,
RPL31, WEE1, ACIN1, IPO9, DGKH, ERH, EIF4A2, GNB4, NOP56, DDX42, CAPZA2, STK38, CCNT1, CCT3, PSIP1, EXOSC10, EIF3E, DYNC1H1, GULP1, MAP2K3, POLR2E, DMAP1, GNL3, SRSF6, MYO1C,
PTBP2, RFC4, TTK, DNAJB11, RBM4, GSPT1, HNRNPR, AHNAK, HSPA5, FMR1, RFC3, PRPF8, ACTA1, DSP, DOCK1, CDK12, ATP9A, INTS3, SQSTM1, DDX19A, GMPS, RTCB, EIF2S1, EIF4G1, DDB1,
RPL37A, XRCC5, YLPM1, ABCF3, RFX5, TNFAIP2, RACGAP1, GTF3C1, BCLAF1, ECT2, MAP3K7, SHC1, AP2A1, FLNB, CARD10, NOLC1, SMC3, DCTN1, UBR5, GTF3C4, DVL1, JUP, DDX18, CHERP, PARVA,
NPM1, RPL22, PKP3, SEC23B, LRP4, TUBB3, RPS14, CTNNA1, EIF3L, CDK9, CDC20, AKAP8, THRAP3, BUB3, SNRPB2, PDCD6IP, VPS33B, IPO5, KIF26A, TAB1, RIOK1, RPL17, CAND1, CCT6A, NF1,
RNF130, CDK7, SRSF4, GCN1, TCOF1, HSPA9, ENAH, LACTB, SF3B1, EHD1, BID, UBE2M, RBM39, PSMD1, BZW1, GTF3C2, MORF4L1, BACH2, ACACA, PLK1, GPS2, RSL1D1, SMARCC2, CSN2, TPX2,
CFL1, CLP1, EIF2B4, EIF4G2, MTA2, HNRNPA0, SMC2, CAPZB, NUP153, SNRNP200, PRKDC, LIMS1, LIMA1, RPL21, MSH2, PSMC3, CPA1, ARF5, SUMO3, TF, CNOT10, INTS1, RPS16, ATP5F1B, RPL18A,
TOP2B, WIZ, RPS9, ABCF1, SPTAN1, BOLA2, IGF2BP1, FZD5, TOP1, CLTC, MAGOH, SF3B4, BRD4, EPS8L2, CHEK1, DDX1, DYNC1LI1, WDR77, RPL10A, PAK4, MYH9, NUF2, ILK, POLR3D, CLTB,
KPNA1, STAT3, CLASP1, SYMPK, PCNT, ROCK1, EIF4B, YES1, UTP3, SDHA, WDR26, EBNA1BP2, UPF2, EXOC5, EIF3B, MPRIP, DTYMK, POLD1, GTPBP1, EIF3G, XRCC6, LBR, STAB1, HAUS7, LENG9,
USP10, RPS13, ACTR2, DGKZ, DIAPH3, RPS6, RPL7A, RPS23, YWHAQ, TRAP1, PSMD12, ERCC6L, NSF, RPL24, GOLGB1, NIBAN2, LMNA, ALYREF, SMCHD1, DDX19B, COPS5, HDAC1, ALKBH7, EEFSEC, PPFIA1,
PAK1, GATAD2B, NFKB2, CPSF4, UBTF, DKC1, KIF3A, POTEKP, POLR2A, PFKFB3, PGAM5, AIFM1, SF3B3, EXOC2, ZYX, RAE1, CNOT1, NELFCD, PRMT1, ATRX, RAD21, FANCD2, H2AC21, GNL2
